Organism: Drosophila melanogaster
Source: Gene Ontology annotations
Aspect: molecular function
Evidence codes: IEA electronic annotation; IMP mutant phenotype; ISS sequence or structural similarity

Genes annotated directly (1):
- Ero1L (Endoplasmic reticulum oxidoreductin-1-like): enables, IMP (part of protein folding in endoplasmic reticulum) PMID:18809725; IEA; ISS

Genes annotated directly: enables, IEA (5):
Alr, Qsox1, Qsox2, Qsox3, Qsox4

GO term: thiol oxidase activity
Catalysis of the reaction: 2 R'C(R)SH + O2 = R'C(R)S-S(R)CR' + 2 H2O2.
Identifier: GO:0016972
Parent terms: is a disulfide oxidoreductase activity; is a oxidoreductase activity, acting on a sulfur group of donors, oxygen as acceptor
Child terms with annotated genes: flavin-dependent sulfhydryl oxidase activity (6)
